hsa-miR-1285-5p
Homo sapiens, DIANA-TarBase v9

Targets supported by HITS-CLIP (201):
AARS1, ABHD16A, ABHD4, ABR, ADARB1, ADD1, ADIPOR2, AFF3, AGO2, AMER2, ARF3, ARFGEF3, ARL6IP4, ARMCX5-GPRASP2, ARPC5L, ARRB1, ARRDC3, ASXL1, BAZ1B, BPNT1, BTG3, C16orf46, CACHD1, CALM1, CALM3,
CAND1, CCDC28A, CDK14, CEP43, CHMP5, CLCN6, CLTC, CNNM3, CNTN1, CNTNAP5, CNTROB, CPD, CPEB4, CREBRF, CRIM1, CRKL, CSRNP3, CTNNA2, CXorf38, DBI, DCTN1, DDB1, DDX17, DDX6, DICER1,
DLG2, DNAI7, DNER, DPY19L2, DUSP3, DYNC1I2, EIF5A2, ELMO1, ENSG00000260643, ENSG00000264058, ERBIN, ERC2, ERLIN1, ETNK1, EXOC3, FAT3, FH, FRS2, FZD3, GDA, GPC1, GPRASP3, H2AX, HEATR5A, HECTD4,
HEG1, IDE, IGF1R, INA, ING3, IPO7, ITFG1, ITPR1, KDM2B, KEAP1, KIF5A, KIF5C, KLHDC10, KRT222, LAMC3, LTBP1, MACF1, MAGED2, MAN2A1, MAP1LC3B2, MAP3K10, MAP3K12, MAP3K9, MAPKBP1, MBNL1,
MKLN1, MMP16, MYOM2, NAP1L4, NARS1, NBDY, NCAM1, NCOR2, NCS1, NLGN4Y, NMNAT2, NRXN2, OGA, OTUD5, PANK2, PATZ1, PCBP1, PCBP2, PCDHGA3, PCNX1, PDE4D, PGRMC1, PHF20, PIAS1, PIM3,
PITPNM2, PJA2, PLCB1, PLRG1, PNMA2, POLR3C, PPFIBP1, PRICKLE2, PRKDC, PSMD1, PSMD2, PTAR1, PTPA, PTPN13, RANBP9, RASA1, RBBP6, RBM10, RCOR3, RGS14, RNF114, ROCK2, SCRG1, SEC24A, SEPT5-GP1BB,
SEPTIN5, SESN1, SF3B2, SF3B4, SIPA1L1, SLC35A3, SLC4A10, SLC6A1, SMARCA2, SON, SORL1, SOS2, SOX10, SP1, SPTAN1, STAU1, STK10, STRN, STX4, SUGT1, SVOP, SYT11, THOC2, TLE4, TLN2,
TMEFF2, TMEM156, TMEM276-ZFTRAF1, TMOD2, TNR, TOE1, TRMT2A, TSPAN14, TTC28, TTYH2, USP11, USP22, USP24, USP46, VPS26B, VPS41, WASHC4, WDR7, ZBTB20, ZBTB37, ZBTB4, ZBTB7A, ZFP37, ZFTRAF1, ZMYND11,
ZNF652

Targets supported by HITS-CLIP, PAR-CLIP (2):
- ZFHX3 (zinc finger homeobox 3)
- CTDSPL2 (CTD small phosphatase like 2)

Targets supported by PAR-CLIP (43):
ABITRAM AZGP1 BUB3 COMMD1 CSMD1 CTNNA1 DNAJC13 EIF4G2 ENOX1 GCNT4 GUCY1B1 HASPIN HECA HMGXB4 IMPDH1 INPP5A ITM2C JMJD1C KHSRP LTA4H METTL24 METTL6 OGT PCF11 PCLO
PDCL POLE2 POLR2J2 PON2 PPP2CB PTBP3 RAD21 RANGAP1 SBNO1 SCAI SLC25A13 STT3A TFAP4 TM7SF3 TNFAIP3 TRAK1 VPS13B WDR76
